Organism: Homo sapiens
Source: ChEA3 tissue library, heart
Content: genes co-expressed with the factor in samples of this tissue

Co-expressed genes (300):
ROCK1, TMEM260, DTWD1, CSNK1G1, SEC22B, ZNF773, USP3, NOL10, STX17, ZNF322, SMURF1, IFT38, LL22NC03-80A10.6, SLC30A5, WDR89, CSNK1A1, ZBTB35, SLC25A51, ITPRIPL2, NBPF3, CTTNBP2NL, ELOA, HAUS2, SHQ1, ZNF845,
PRPF18, TANGO6, CDYL2, MDM2, ACBD3, DUSP18, METTL6, EIF2AK3, WRN, LRRC37A17P, PARG, ERCC8, STXBP5, ZRANB1, HLA-L, NAALADL2, KIF27, L3HYPDH, ZNF816, FAM91A1, MGAT2, TTC5, STX6, MTERF1, CREB1,
UBE2Q2, POLR1E, SYT16, FUT4, NBPF12, DFFB, BMS1, CCDC148, CTD-2331H12.8, NANP, RP11-113D6.10, ZNF225, DNAI4, OBI1, WDR70, MED6, EHBP1, CFAP44, ZNF23, SPTY2D1, RSRC1, ACVR2A, ZNF286B, SUGT1, NBPF1,
CCDC180, ATP6AP1L, PDXDC1, IQCH, BBS12, BRI3BP, NBPF26, EXO5, HSPA14, TAOK1, BRD3OS, IFT70A, RCAN3, AC156455.2, MNAT1, CIBAR1, LRRC37BP1, ZFAT, PRR4, ADAT1, ERMAP, IFT70B, AC007040.11, SENP8, MOSMO,
UBXN8, ZNF518A, ZNF550, ZNF701, UBE2Q2P1, ZNF718, UBE2Q2P2, VDAC1P8, RP11-467J12.4, PDP2, ARAP2, THUMPD3, TMED7-TICAM2, RP11-611O2.3, GNPNAT1, ZNF433, PPFIA1, CASP8AP2, HEXA, PDPK2P, ZNF154, SCAMP1, CA5B, ZCCHC7, NFATC3,
IL21R, ZNF137P, PRIM2, SMG1P6, BCLAF3, PDXDC2P, RAB11FIP2, ZNF337, MCPH1, NSUN3, TTC3P1, JRK, SUZ12P1, POLR1HASP, FAR2, FRG1HP, MRPS31P4, AC093724.2, PIGB, ZNF19, ZSCAN32, GTF2IP7, ZNF410, SLX4, TCTN2,
ALG10, DNAAF4, WARS2, ZNF876P, SPECC1L-ADORA2A, CDC40, PDPK1, ZKSCAN7, GANC, GALNT11, MCTP2, LRRC37B, ZNF442, DET1, CHSY3, NBPF15, AC025335.1, SMIM8, ALG14, RP11-345P4.6, SMAD1, LINC03124, TPTEP1, SLC50A1, NT5C1B,
STRIP1, TYW3, PARGP1, FSIP1, TPTE2P2, BMS1P4, KCNJ13, BMS1P2, RCL1, ADAM21, ZNF267, RNF32, TLCD4-RWDD3, OR2A9P, RP11-453E17.3, GPN1, RP11-507M3.1, IQANK1, MED8, OR2C3, AC092835.2, LMLN, OAZ3, CC2D2B, FAM231D,
FLG, ZNF578, H3-7, RP11-295P9.13, ZNF470, UCHL3, EAF1, SPATA17, RPS18P9, ANKRD20A3P, MMAA, IFNAR2, XYLB, TRHDE, AC023908.1, CSNK2A1, FER1L5, SHISAL2A, AP4B1, PDZK1, DHX29, KLRA1P, SLC22A4, CENPBD1P, HMGN2P46,
HSD3BP5, ZNF778, DISC1, LASP1NB, ZNF57, ZC3H10, RPL7L1, Z97634.3, RP11-177B4.1, RP11-27I1.4, RIC1, ODF2, SLC71A3P, BLID, AC093642.5, AL135791.1, CCPG1, CD99P1, CCDC32, RP11-646I6.3, AMZ1, AF011889.5, CTB-75G16.1, BMS1P8, PRKG1,
BEND3P3, RP11-252A24.2, ZBTB45P2, RAB40A, MLEC, EDRF1, CCDC200, YTHDF3, PTCHD3P1, GUSBP2, LY6K, LRRC8B, RPL23AP53, RP1-283E3.4, RP11-822E23.6, ZNF569, RCN1, RP11-815J4.6, DUXAP9, EIF2B2, RP11-848P1.9, GPATCH2L, PTEN, BEND3P1, PCGF3,
HSD17B6, SHLD2, TSTD3P, ZNF717, AC108938.5, TAF1A, ARHGEF38, AC002429.5, RP4-777O23.3, HEATR3, STXBP4, FAM149B1, ZFP41, RRN3P2, RP11-515E23.1, ALG1L2, ATP6V0D2, ZNF512, OR7E12P, C21orf91, GNRHR, C1QTNF3-AMACR, FAM182B, OS9, DCP1A

Transcription factor: TMF1 (TATA element modulatory factor 1)
